Organism: Drosophila melanogaster
Source: Alliance of Genome Resources curated wild-type expression
Further genes annotated only to more specific terms: 1422

Genes expressed here (1):
- fru (fruitless): (pharate adult stage, in situ reporter) PMID:15959468

Structure: olfactory system
An anatomical system consisting of all of the anatomical entities that function in some part of the sensory perception of smell.
Identifier: FBbt:00007688
Parent terms: is a chemosensory system
Child terms with annotated genes: olfactory sensory organ (98); embryonic/larval antennal lobe glomerulus (26); olfactory system neuron (1397); adult olfactory antennal lobe glomerulus (69)
